GO term: lipase binding
Species: Xenopus tropicalis
Database: Gene Ontology annotations
Description: Binding to a lipase.
Identifier: GO:0035473
Parent terms: is a enzyme binding
Aspect: molecular function
Evidence codes: IBA biological aspect of ancestor; IEA electronic annotation

Genes annotated directly (2):
- lrpap1 (LDL receptor related protein associated protein 1): enables, IBA
- clps (colipase): enables, IEA
